# CDK15 (cyclin dependent kinase 15)

Organism: Homo sapiens
Source: KEA3, STRING library
Content: functional partners from STRING

Associated proteins (1702):
A1BG-AS1, AARS1, AARS2, ABI1, ABI2, ABL1, ABL2, ABTB1, ACAN, ACP7, ACTA1, ACTA2, ACTB, ACTC1, ACTG1, ACTG2, AFF4, AIRE, AKT1, AKT2, AKT3, ALX1, ALX3, ALX4, AMN1,
AMPH, ANAPC1, ANAPC10, ANAPC11, ANK1, ANK2, ANK3, ANKAR, ANKDD1A, ANKDD1B, ANKEF1, ANKFY1, ANKHD1, ANKLE1, ANKMY2, ANKRA2, ANKRD1, ANKRD10, ANKRD16, ANKRD17, ANKRD18A, ANKRD18B, ANKRD2, ANKRD20A1, ANKRD20A2P,
ANKRD20A3P, ANKRD20A4P, ANKRD22, ANKRD23, ANKRD24, ANKRD26, ANKRD27, ANKRD28, ANKRD29, ANKRD30A, ANKRD30B, ANKRD30BL, ANKRD35, ANKRD36, ANKRD36B, ANKRD36C, ANKRD37, ANKRD39, ANKRD42, ANKRD44, ANKRD46, ANKRD49, ANKRD50, ANKRD52, ANKRD53,
ANKRD54, ANKRD55, ANKRD6, ANKRD60, ANKRD61, ANKRD62, ANKRD63, ANKRD65, ANKRD66, ANKRD7, ANKRD9, ANKS1A, ANKS1B, ANKS3, ANKS4B, ANKS6, ANXA8L1, APC, APOBEC3A, APPBP2, ARFIP1, ARFIP2, ARHGAP19, ARHGAP27, ARHGAP29,
ARHGAP45, ARHGEF28, ARHGEF3, ARL2BP, ARL4D, ARPP19, ARX, ASB1, ASB10, ASB11, ASB12, ASB13, ASB14, ASB15, ASB16, ASB18, ASB2, ASB3, ASB4, ASB5, ASB6, ASB7, ASB8, ASB9, ASF1A,
ASF1B, ASGR1, ASPM, ASZ1, ATAD2, ATAD2B, ATAD3B, ATE1, ATM, ATP6V1A, ATR, ATRX, AURKA, AURKB, AURKC, BAHD1, BARD1, BBS10, BBS4, BCCIP, BCKDK, BCL3, BIN1, BIN2, BIN3,
BIRC5, BIRC6, BIVM-ERCC5, BLK, BLM, BOLA2, BOLA2B, BOLL, BRCA2, BRCC3, BRD7, BRSK1, BRSK2, BRWD1, BRWD3, BUB1, BUB1B, BUB1B-PAK6, BUB3, BUD31, C10orf71, C11orf71, C1orf50, CABLES1, CABLES2,
CACUL1, CALM1, CALM2, CALM3, CALML3, CALML5, CAMK1, CAMK1D, CAMK1G, CAMK2A, CAMK2D, CAMK2G, CAMK4, CAMKK1, CAMKK2, CAPG, CAPN7, CARD10, CARD11, CARD14, CASK, CASKIN1, CASKIN2, CC2D1A, CCDC144A,
CCDC89, CCNA1, CCNA2, CCNB1, CCNB2, CCNB3, CCNC, CCND1, CCND2, CCND3, CCNE1, CCNE2, CCNF, CCNG1, CCNG2, CCNH, CCNI, CCNI2, CCNJL, CCNK, CCNL1, CCNL2, CCNO, CCNP, CCNQ,
CCNT1, CCNT2, CCNY, CCNYL1, CCT2, CCT4, CCT6B, CD209, CD244, CDC14A, CDC14B, CDC16, CDC20, CDC20B, CDC23, CDC25A, CDC25B, CDC25C, CDC27, CDC34, CDC37, CDC37L1, CDC42, CDC45, CDC5L,
CDC6, CDC7, CDCA3, CDCA7, CDCA8, CDH17, CDK10, CDK11A, CDK11B, CDK12, CDK13, CDK18, CDK19, CDK2, CDK20, CDK4, CDK5R1, CDK6, CDK7, CDK8, CDK9, CDKL1, CDKL4, CDKN1A, CDKN1B,
CDKN1C, CDKN2A, CDKN2B, CDKN2C, CDKN2D, CDKN3, CDT1, CEMIP2, CENPA, CENPE, CEP350, CEP97, CFAP44, CHCT1, CHD1, CHD1L, CHD3, CHD4, CHD5, CHD6, CHD7, CHD8, CHD9, CHEK1, CHEK2,
CHN1, CHN2, CHTF18, CILK1, CIRBP, CKAP5, CKS1B, CKS2, CLEC10A, CLEC4M, CLIP4, CLK4, CLXN, CMTM2, CNPPD1, CNTFR, CNTRL, COL17A1, COL8A1, COP1, COPS5, COPS6, COQ5, COX18, COXFA4,
CPLANE2, CSNK1A1, CSNK1D, CSNK1E, CSNK1G2, CSNK2A1, CSNK2A2, CSNK2A3, CTDNEP1, CTDP1, CTNNB1, CTR9, CTTNBP2, CTU1, CUL1, CUL2, CUL3, CUL4A, CUL4B, CUL5, DAAM1, DAAM2, DAPK2, DAPK3, DAZL,
DBF4, DBF4B, DCAF10, DDX1, DDX10, DDX17, DDX18, DDX20, DDX21, DDX23, DDX24, DDX27, DDX28, DDX31, DDX39A, DDX39B, DDX3X, DDX4, DDX42, DDX43, DDX46, DDX47, DDX49, DDX5, DDX50,
DDX51, DDX53, DDX54, DDX55, DDX56, DDX59, DDX6, DHRS9, DIRAS1, DIRAS2, DIRAS3, DIS3, DIS3L, DIS3L2, DLG1, DLG2, DLG3, DLG4, DLG5, DLGAP1, DLGAP4, DLGAP5, DMBX1, DMC1, DMTF1,
DMWD, DNA2, DNAAF1, DNAAF11, DNAAF4, DNAH1, DNAH10, DNAH11, DNAH12, DNAH17, DNAH2, DNAH3, DNAH5, DNAH6, DNAH7, DNAH8, DNAH9, DNAI4, DNAJA1, DNAJA2, DNAJA4, DNAJC21, DNAJC6, DNAL1, DNHD1,
DNM1, DNM1L, DNM2, DNM3, DPRX, DPY19L1, DRC3, DRGX, DSP, DTL, DTX3, DUSP1, DUSP10, DUSP12, DUSP13B, DUSP14, DUSP15, DUSP16, DUSP18, DUSP19, DUSP2, DUSP21, DUSP22, DUSP23, DUSP26,
DUSP28, DUSP29, DUSP3, DUSP4, DUSP5, DUSP6, DUSP7, DUSP8, DUSP9, DUT, DUXA, DYNC1H1, DYNC2H1, DZANK1, E2F1, E2F2, E2F3, E2F4, E2F5, E2F6, E2F7, E2F8, ECT2, ECT2L, EEF1E1,
EEF1G, EFCAB8, EIF1, EIF1B, EIF2S2, EIF3C, EIF3CL, EIF3F, EIF3I, EIF4A1, EIF4A2, EIF4A3, EIF4B, EIF4H, EIF5, ELK4, ELP3, EME1, EML1, EML2, EML3, EML4, EML5, EML6, ENDOU,
ENSA, EP400, EP400P1, EPM2A, EPPK1, EPS15, EPS15L1, ERAS, ERCC4, ERCC5, ERCC6, ERCC6L, ERCC6L2, ERRFI1, ESCO1, ESCO2, ESPL1, ESPN, ESPNL, ESX1, ETS2, EVPL, EXO1, EXOC3, EXOC3L1,
EXOC3L2, EXOC3L4, EXOC8, FAM177A1, FAM53C, FAN1, FANCM, FANK1, FBH1, FBXL12, FBXL13, FBXL14, FBXL15, FBXL16, FBXL17, FBXL19, FBXL22, FBXL3, FBXL4, FBXL6, FBXL7, FBXL9P, FBXO16, FBXO24, FBXO39,
FBXW10, FBXW10B, FBXW2, FBXW7, FBXW8, FBXW9, FEM1A, FEM1B, FEM1C, FEN1, FER, FES, FHDC1, FHIT, FKBP14, FKBP5, FKBPL, FMN1, FMN2, FMNL1, FOXA1, FOXA2, FOXA3, FOXB1, FOXB2,
FOXC1, FOXC2, FOXD1, FOXD2, FOXD3, FOXD4, FOXD4L1, FOXD4L3, FOXD4L4, FOXD4L5, FOXD4L6, FOXE1, FOXE3, FOXF1, FOXF2, FOXG1, FOXH1, FOXI1, FOXI2, FOXI3, FOXJ1, FOXJ2, FOXJ3, FOXK1, FOXK2,
FOXL1, FOXL2, FOXM1, FOXN1, FOXN2, FOXN3, FOXN4, FOXO1, FOXO3, FOXO4, FOXO6, FOXP1, FOXP2, FOXP3, FOXP4, FOXQ1, FOXR1, FOXR2, FOXS1, FRK, FRMPD2, FXR1, FXR2, FZR1, GABPB1,
GABPB2, GAK, GALK1, GALK2, GAPVD1, GARIN6, GARS1, GART, GAS7, GBE1, GDE1, GDPD1, GDPD2, GDPD3, GDPD4, GDPD5, GEM, GEN1, GFRA4, GHITM, GINS1, GINS2, GINS4, GIPC1, GIPC2,
GIPC3, GLB1L3, GMIP, GMNN, GNB1L, GPATCH3, GPBP1, GPCPD1, GPR149, GPR34, GRID2IP, GSC, GSC2, GSK3B, GSTT2B, GSTZ1, GUK1, GYS1, GYS2, H1-0, H1-1, H1-10, H1-2, H1-3, H1-4,
H1-5, H1-6, H1-8, H2AC1, H2AC11, H2AC12, H2AC13, H2AC15, H2AC16, H2AC17, H2AC18, H2AC20, H2AC21, H2AC25, H2AC6, H2AJ, H2AX, H2AZ1, H2AZ2, H3-3A, H3-3B, H3-4, H3-5, H3-7, H3C1,
H3C10, H3C11, H3C12, H3C13, H3C14, H3C15, H3C2, H3C3, H3C4, H3C6, H3C7, H3C8, H4C1, H4C11, H4C12, H4C13, H4C14, H4C15, H4C16, H4C2, H4C3, H4C4, H4C5, H4C6, H4C7,
H4C8, H4C9, HACD1, HACD2, HACD3, HACD4, HACE1, HAS1, HAS2, HAS3, HCK, HDAC1, HDAC2, HDAC3, HELLS, HELZ2, HESX1, HFE, HIC1, HINT1, HINT2, HINT3, HLTF, HNRNPA0, HNRNPA1,
HNRNPA1L2, HNRNPA2B1, HNRNPA3, HNRNPAB, HNRNPC, HNRNPCL1, HNRNPCL2, HNRNPD, HNRNPDL, HOPX, HP1BP3, HPRT1, HRAS, HSF1, HSF2, HSF4, HSFX1, HSFX2, HSP90AA1, HSP90AB1, HSP90B1, HSPD1, HUNK, HUS1, IFI35,
IFIT1, IFIT1B, IFIT2, IFIT3, IFIT5, IFRD1, IFT122, IFT25, IFT80, IFT88, IGSF21, IL18, IL3RA, ILK, IMPACT, INCENP, INF2, INO80, INSIG1, INSIG2, INVS, IP6K1, IP6K2, IP6K3, IPMK,
IQGAP1, IQGAP2, IQGAP3, IQUB, IRAK4, IRX1, IRX2, IRX3, IRX4, IRX5, IRX6, ISL1, ISL2, ISX, ITSN1, ITSN2, JUN, JUNB, JUND, JUP, KANK1, KANK2, KANK3, KANK4, KCTD19,
KDM2A, KDM2B, KDM6A, KDM6B, KIAA0232, KIDINS220, KIF11, KIF12, KIF13A, KIF13B, KIF14, KIF15, KIF16B, KIF17, KIF18A, KIF18B, KIF19, KIF1A, KIF1B, KIF1C, KIF20A, KIF20B, KIF21A, KIF21B, KIF22,
KIF23, KIF24, KIF25, KIF26A, KIF26B, KIF27, KIF2A, KIF2B, KIF2C, KIF3A, KIF3B, KIF3C, KIF4A, KIF4B, KIF5A, KIF5B, KIF5C, KIF6, KIF7, KIF9, KIFC1, KIFC2, KIFC3, KLC1, KLC2,
KLC3, KLC4, KLF13, KLF6, KLRG2, KMT2B, KMT2D, KPNA1, KPNA2, KPNA3, KPNA4, KPNA5, KPNA6, KPNA7, KRAS, LARS1, LATS1, LATS2, LCP1, LDB3, LHX1, LHX2, LHX5, LHX6, LHX8,
LHX9, LIG1, LIG3, LIG4, LMO1, LMO2, LMO3, LMO4, LMX1A, LMX1B, LONRF2, LONRF3, LPIN1, LPIN2, LPIN3, LPXN, LRGUK, LRMDA, LRRC14B, LRRC23, LRRC43, LRRC46, LRRC49, LRRC56, LRRC61,
LRRC9, LRRCC1, LRRIQ1, LRRIQ3, LRRK1, LRRK2, LRRTM4, LSG1, LTB, LTN1, LYN, MACROH2A1, MAD2L1, MAGI3, MAK, MANSC1, MAP2K1, MAP2K2, MAP2K3, MAP2K5, MAP2K6, MAP3K1, MAP3K14, MAP3K19, MAP3K2,
MAP3K3, MAP3K8, MAPK1, MAPK10, MAPK11, MAPK12, MAPK13, MAPK14, MAPK15, MAPK3, MAPK4, MAPK6, MAPK7, MAPK8, MAPK9, MAPKAPK2, MAPKAPK3, MAPKAPK5, MARK2, MARS1, MAST1, MBOAT1, MCM10, MCM2, MCM3,
MCM4, MCM5, MCM6, MCM7, MCM8, MCM9, MCMDC2, MCTP1, MCTP2, MDM4, MEIOB, MEIS1, MEIS2, MEIS3, MELK, METAP2, METTL6, MGAT4C, MIB1, MIB2, MIMS1, MIMS2, MKX, MNAT1, MOB1A,
MOB1B, MOB2, MOB3A, MOB3B, MOB3C, MOK, MOS, MPHOSPH8, MPND, MPP2, MPZL1, MRAS, MRE11, MSH5, MT3, MT4, MTHFD2L, MTOR, MTPN, MUS81, MYB, MYBL1, MYBL2, MYLK4, MYO9A,
MYO9B, MYSM1, NAA25, NASP, NAV2, NAV3, NCAPD2, NCAPG, NCAPH, NDC80, NDRG2, NEK2, NEK6, NEK7, NET1, NFE2L1, NFKB1, NFKB2, NFKBIA, NFKBIB, NFKBID, NFKBIE, NFKBIZ, NFRKB, NFYB,
NIBAN2, NIM1K, NKPD1, NOBOX, NOP58, NPHP3, NRARP, NRAS, NSF, NSRP1, NUAK1, NUAK2, NUCKS1, NUDT12, NUDT21, NUF2, NWD1, NWD2, ODAD4, OGT, ORC1, ORC2, ORC3, ORC5, OTP,
OXA1L, OXSR1, PAFAH1B1, PAICS, PAK1, PAK2, PAK3, PAK4, PAK5, PALS2, PAPOLA, PAPOLB, PAPOLG, PASK, PATJ, PBK, PCBP4, PCDH10, PCNA, PDIK1L, PDK1, PDK2, PDK3, PDK4, PDLIM1,
PDLIM2, PDLIM3, PDLIM4, PDLIM5, PDLIM7, PDPK1, PDZD2, PEX10, PHF21A, PHF21B, PHIP, PHKG1, PHKG2, PHLDA1, PHLPP2, PI4KA, PI4KB, PIDD1, PIGA, PIGR, PIK3C2A, PIK3C2B, PIK3C2G, PIK3C3, PIK3CA,
PIK3CB, PIK3CD, PIK3CG, PIKFYVE, PIM1, PIM2, PIM3, PITPNA, PITPNB, PITPNC1, PITPNM1, PITPNM2, PITPNM3, PITX1, PITX2, PITX3, PKMYT1, PKNOX1, PKNOX2, PLA2G4A, PLA2G4E, PLEKHA8, PLK1, PLK2, PLK3,
PLK4, PLK5, PLP1, PLS1, PLS3, PNCK, POLA1, POLA2, POLD1, POLE, POLE2, POLR1A, POLR2A, POLR3A, POT1, POTEE, POTEF, POTEI, POTEJ, PPEF1, PPEF2, PPIP5K1, PPIP5K2, PPL, PPP1CA,
PPP1CB, PPP1CC, PPP1R11, PPP1R12A, PPP1R12B, PPP1R12C, PPP1R16A, PPP1R16B, PPP1R27, PPP1R7, PPP2CA, PPP2CB, PPP2R2A, PPP2R2B, PPP2R2C, PPP2R2D, PPP2R5A, PPP2R5B, PPP2R5C, PPP2R5D, PPP2R5E, PPP3CA, PPP3CB, PPP3CC, PPP3R1,
PPP4C, PPP5C, PPP5D1P, PPP6C, PRC1, PRIM1, PRIM2, PRKAA1, PRKAA2, PRKACA, PRKACB, PRKACG, PRKAG1, PRKAG2, PRKAG3, PRKAR1A, PRKAR1B, PRKAR2A, PRKAR2B, PRKDC, PRKX, PRMT5, PROP1, PRPF18, PRRX1,
PRRX2, PRTFDC1, PSKH1, PSKH2, PSMC3, PSMC4, PSMC6, PSMD1, PSMD10, PSMD14, PSMD2, PSMD6, PSMD7, PSMD8, PSME2, PSME3IP1, PSPH, PSRC1, PSTPIP1, PSTPIP2, PTCH2, PTEN, PTGES3, PTGES3L, PTPDC1,
PTPN1, PTPN11, PTPN12, PTPN13, PTPN14, PTPN18, PTPN2, PTPN20, PTPN21, PTPN22, PTPN23, PTPN3, PTPN4, PTPN5, PTPN6, PTPN7, PTPN9, PTPRA, PTPRB, PTPRC, PTPRD, PTPRE, PTPRF, PTPRG, PTPRH,
PTPRJ, PTPRK, PTPRM, PTPRN, PTPRN2, PTPRO, PTPRQ, PTPRR, PTPRS, PTPRT, PTPRU, PTPRZ1, PUM1, PUM2, PURA, PXN, RAB12, RAB25, RAB38, RAB39B, RAB3IL1, RAB3IP, RAB8B, RABGEF1, RAC1,
RAC2, RAC3, RACGAP1, RAD1, RAD21, RAD21L1, RAD51, RAD51B, RAD51C, RAD51D, RAD52, RAD54B, RAD54L, RAD54L2, RAI14, RALA, RALB, RALY, RALYL, RAN, RANGAP1, RAP1A, RAP1B, RAP2A, RAP2B,
RAP2C, RASD1, RASD2, RASGRP4, RASL10A, RASL10B, RASL11A, RASL11B, RASL12, RAX, RAX2, RB1, RBL1, RBL2, RBM3, RBM34, RBM38, RBM43, RBMS1, RBMS2, RBMS3, RBX1, RCAN1, RCC1, REC8,
RECQL, RECQL4, RECQL5, REM1, REM2, RERG, RERGL, RESP18, REV3L, RFC3, RFC4, RFXANK, RGCC, RHEB, RHEBL1, RHOA, RHOB, RHOC, RHOXF1, RHOXF2, RHOXF2B, RIPK4, RIT1, RIT2, RMI2,
RNASEH2A, RNASEL, RNF17, RNF8, ROCK1, ROR2, RPA1, RPA2, RPA4, RPAP3, RPS6KB1, RPS6KB2, RRAD, RRAS, RRAS2, RRM1, RRM2, RRM2B, RSPRY1, RTF1, RTN4RL1, SAE1, SEBOX, SEMA7A, SENP6,
SEPTIN1, SEPTIN2, SEPTIN4, SEPTIN5, SEPTIN7, SERPINB7, SFI1, SGK1, SGK2, SGK3, SGTA, SGTB, SH3PXD2A, SH3PXD2B, SHANK1, SHANK2, SHOX, SHOX2, SHPRH, SIN3A, SIN3B, SIPA1L3, SIRT1, SIRT5, SIRT6,
SIRT7, SKP1, SKP2, SLBP, SLC13A1, SLC13A2, SLC13A3, SLC13A4, SLC13A5, SLC15A3, SLC20A1, SLC20A2, SLC25A12, SLC25A22, SLC25A43, SLC26A2, SLC2A10, SLC2A12, SLC2A13, SLC2A6, SLC2A8, SLC45A1, SLC45A2, SLC45A4, SLF1,
SLFN14, SLIRP, SLMAP, SMARCA1, SMARCA2, SMARCA4, SMARCA5, SMARCAD1, SMARCAL1, SMARCB1, SMC1A, SMC1B, SMC2, SMC3, SMC4, SMC5, SMC6, SMG1, SMN1, SMN2, SNAPC4, SNCAIP, SND1, SNX20, SOD1,
SOD3, SOS1, SOS2, SOX10, SPAG1, SPAG6, SPDYA, SPHKAP, SPO11, SQOR, SRC, SRCAP, SREBF1, SREBF2, SRF, SRSF10, SRSF12, SSH1, SSH2, SSH3, STAMBP, STAMBPL1, STARD9, STAT1, STAT2,
STAT3, STAT4, STAT5A, STAT5B, STAT6, STIP1, STK11, STK17A, STK17B, STK24, STK25, STK26, STK3, STK32A, STK32B, STK32C, STK33, STK38, STK38L, STK39, STK4, STK40, STN1, STYX, STYXL1,
STYXL2, SUGT1, SULT4A1, SUMO2, SUMO3, SUMO4, SUPT6H, SUSD4, SYK, SYNPO2, SYNPO2L, SYNPR, SYNRG, SYP, TAF12, TAF5, TAF5L, TAFA4, TANC1, TANC2, TBC1D31, TBC1D8B, TBL1X, TBL1XR1, TBL2,
TDRD1, TDRD12, TDRD15, TDRD5, TDRD6, TDRD7, TEP1, TEPSIN, TERT, TFAP2B, TFDP1, TFDP3, TGFB1I1, TGIF1, TGIF2, TGIF2LX, THRAP3, THUMPD3, TIMMDC1, TIPIN, TMEM163, TMEM250, TMEM267, TMEM40, TMTC1,
TMTC2, TMTC3, TMTC4, TNFAIP2, TNKS, TNKS2, TNNC2, TNS1, TNS2, TNS3, TNS4, TOMM34, TONSL, TOP2A, TOP2B, TOPBP1, TP53BP1, TPST1, TPST2, TPTE, TPTE2, TRA2A, TRA2B, TRAF7, TRAP1,
TREH, TRIB1, TRIB2, TRIB3, TRIM16L, TRIP12, TRIP13, TRNAU1AP, TRPA1, TRRAP, TSC2, TSPAN33, TSSK1B, TSSK2, TSSK3, TSSK4, TSSK6, TTBK1, TTBK2, TTC12, TTC16, TTC19, TTC24, TTC28, TTC31,
TTC32, TTC33, TTC4, TTC8, TTF1, TTK, TTLL5, TUBD1, TUBG1, TUBG2, TUBGCP2, TUBGCP3, TUBGCP6, TXNL4A, TXNL4B, TYMP, TYMS, UACA, UBA2, UBASH3A, UBASH3B, UBE2A, UBE2B, UBE2C, UBE2D1,
UBE2D2, UBE2D3, UBE2D4, UBE2G1, UBE2I, UBE2R2, UBE2S, UBE2T, UBXN7, UGP2, ULK3, UMPS, UNCX, UPK2, UQCRFS1, USH1G, VARS1, VPS54, VRK1, VRK2, VRK3, WDFY1, WDFY2, WDHD1, WDR17,
WDR18, WDR20, WDR33, WDR37, WDR38, WDR59, WDR77, WDR86, WEE1, WEE2, WRN, XPO1, XRCC3, XRCC5, XRCC6, XRN1, YWHAZ, ZAP70, ZBTB10, ZBTB44, ZC3H7B, ZCRB1, ZDHHC23, ZFAND4, ZNF185,
ZNRF2, ZRANB3
